microRNA set: positive regulation of excitatory postsynaptic potential
Species: Homo sapiens
Database: miEAA, miRPathDB GO Biological process mature

microRNAs (2):
- hsa-miR-128-1-5p
- hsa-miR-128-2-5p
